GO term: Cajal body
Species: Macaca mulatta
Database: Gene Ontology annotations
Description: A class of nuclear body, first seen after silver staining by Ramon y Cajal in 1903, enriched in small nuclear ribonucleoproteins, and certain general RNA polymerase II transcription factors; ultrastructurally, they appear as a tangle of coiled, electron-dense threads roughly 0.5 micrometers in diameter; involved in aspects of snRNP biogenesis; the protein coilin serves as a marker for Cajal bodies. Some argue that Cajal bodies are the sites for preassembly of transcriptosomes, unitary particles involved in transcription and processing of RNA.
Identifier: GO:0015030
Synonyms: coiled body
Parent terms: is a nuclear ribonucleoprotein granule
Aspect: cellular component
Evidence codes: IBA biological aspect of ancestor; IEA electronic annotation

Genes annotated directly (3):
- FBLL1 (fibrillarin like 1): is active in, IBA
- ZPR1 (ZPR1 zinc finger): located in, IEA | is active in, IBA
- WRAP53 (WD repeat containing antisense to TP53): located in, IEA | is active in, IBA

Genes annotated directly: located in, IEA (41):
A0A5F7ZQY8, AK6, ANGEL2, CDK2, DDX46, DGKA, DKC1, EFTUD2, ELL, FRG1, GEMIN4, HABP4, HINFP, HMBOX1, HSPB7, ICE1, ICE2, ISG20, LOC698743, LSG1, LSM10, NHP2, NOP58, NPAT, OIP5,
PHAX, PRPF3, PRPF31, PRPF4, SART1, SART3, SIRAL1, SMNDC1, SNRPC, SRRM2, TGS1, USH1G, VRK1, XPO1, ZC3H8, ZNF473

Genes annotated directly: is active in, IBA | located in, IEA (5):
- TOE1 (target of EGR1, exonuclease)
- LOC708538 (survival motor neuron protein pseudogene)
- SMN1 (survival of motor neuron 1, telomeric)
- USPL1 (ubiquitin specific peptidase like 1)
- FBL (fibrillarin)
